Relations of Homo sapiens AGTR2 in curated interaction databases, through Pathway Commons

AGTR2 interacts with ACE (HPRD) [PMID 11459796]; AGT (IntAct/HPRD) [PMID 8185599, 29967536]; AGTRAP (BioGRID) [PMID 11733189]; ERBB3 (BioGRID/HPRD) [PMID 10710290]; ERBIN (BioGRID) [PMID 15123239]; GNAI2 (HPRD) [PMID 8663053]; GNAI3 (HPRD) [PMID 8663053]; MTUS1 (BioGRID/HPRD) [PMID 15123706]; PARP1 (BioGRID) [PMID 19344625]; PIK3CB (HPRD) [PMID 11459796]; RNF123 (BioGRID) [PMID 29676528]; SNTA1 (BioGRID) [PMID 15123239]; TIMP3 (IntAct/BioGRID) [PMID 18344519]; ZBTB16 (BioGRID/HPRD) [PMID 14657020].